Gene list: mus81
Organism: Homo sapiens
Source: Harmonizome dataset GeneRIF Biological Term Annotations
Set type: biological term
Association: gene-biological term associations from literature-supported statements describing functions of genes
Measurement: association by literature curation
MUS81 structure-specific endonuclease subunit.  (NCBI Entrez Gene Database, 80198)

Genes (7):
- BLM (BLM RecQ like helicase)
- DCLRE1B (DNA cross-link repair 1B)
- FANCB (FA complementation group B)
- MUS81 (MUS81 structure-specific endonuclease subunit)
- RAD52 (RAD52 DNA repair protein)
- SLX4 (SLX4 structure-specific endonuclease subunit)
- TAP2 (transporter 2, ATP binding cassette subfamily B member)
